Gene list: regulation of cell fate specification (GO:0042659)
Species: Caenorhabditis elegans
Database: WormEnrichr library Coexpression Predicted GO Biological Process 2018
Set type: genes predicted for the term from their co-expression with genes already linked to it

Genes (169):
dgn-1 epc-1 ksr-1 pha-4 let-607 cam-1 hst-3.2 mab-20 sea-2 dsh-1 smp-1 ced-11 casc-3 coh-1 ldb-1 daf-19 lit-1 snx-27 cdh-4 sup-37 sup-26 kpc-1 unc-84 unc-62 ags-3
egl-27 magi-1 gap-2 ten-1 lin-59 cdc-14 jac-1 spat-3 sor-1 chd-3 alg-1 sax-3 mbk-2 gei-4 ebax-1 vab-1 klp-20 lgl-1 puf-9 ftt-2 vab-23 F47G4.4 shn-1 mig-15 crb-1
dot-1.1 wnk-1 cls-3 lrk-1 cdh-3 marc-4 efn-2 F14B4.1 sma-9 zfp-1 nhr-25 kal-1 mec-8 mig-13 tol-1 mig-2 ptp-3 atg-2 fox-1 hbl-1 sup-12 ceh-32 cdc-25.2 cwn-2 rgs-1
rho-1 src-1 pac-1 ceh-27 lin-66 pros-1 rpm-1 alg-2 syd-2 efn-4 dlg-1 vab-3 ddr-1 hmp-1 unc-5 let-19 eya-1 cst-1 zag-1 unc-73 gpb-1 bet-1 exc-4 lrch-1 Y67D8C.9
lrp-2 cbp-1 egl-30 tlp-1 apa-2 daf-1 hmr-1 sdn-1 unc-51 elks-1 elt-6 grdn-1 lin-10 C17H11.6 pqn-80 cfz-2 sli-1 sdc-3 zoo-1 ham-2 ttx-1 spc-1 afd-1 dpy-22 let-413
unc-34 hlb-1 apl-1 let-526 dpy-27 tam-1 let-418 dct-1 sop-2 set-16 sam-10 gldi-4 ptrn-1 myrf-2 kin-32 toca-1 ina-1 pbrm-1 dep-1 epg-7 mig-10 jmjd-3.1 vav-1 unc-33 unc-44
dys-1 madd-2 unc-6 plx-2 unc-70 cnt-2 dpy-23 lin-17 plr-1 ceh-20 syg-2 zfp-3 ceh-6 ajm-1 abl-1 nsy-1 goa-1 daf-3 pkn-1
